Gene set: positive regulation of nematode larval development (GO:0061063)
Species: Caenorhabditis elegans
Database: WormEnrichr library GO Biological Process 2018
Set type: genes annotated to a Gene Ontology biological process

Genes (54):
daf-3, riok-1, aak-2, let-60, lag-1, pop-1, elac-2, gcn-2, daf-5, daf-6, dep-1, sem-2, sos-1, sur-6, lin-10, daf-12, eat-2, lin-39, clk-1, cdf-1, osm-3, pab-1, ttx-3, lip-1, let-653,
isp-1, dbt-1, daf-16, bar-1, dhs-28, sig-7, tsp-12, tsp-14, let-23, ptp-2, cye-1, daf-10, lin-2, lin-11, bckd-1B, ral-1, lin-3, isw-1, par-4, sqv-5, daf-18, daf-22, cnnm-1, che-3, kars-1,
gale-1, lin-7, rgl-1, atfs-1
